Organism: Caenorhabditis elegans
Source: Alliance of Genome Resources curated wild-type expression

Genes expressed here (4):
- ceh-6 (Homeobox protein ceh-6): (Nematoda Life Stage, immunohistochemistry) PMID:11171402
- cki-1 (Cyclin-dependent kinase inhibitor 1): (Nematoda Life Stage, in situ reporter) PMID:9716524
- nlp-26 (Neuropeptide-Like Protein): (L2 larva Ce, in situ reporter) PMID:32439759; (L3 larva Ce, in situ reporter) PMID:32439759
- ref-2 (Zinc finger transcription factor ref-2): (Nematoda Life Stage, immunohistochemistry) PMID:12091304

Structure: P2.a
descendent cell of P2, anterior
Identifier: WBbt:0006878
Parent terms: is a post-embryonic cell
